CHRNA9
Homo sapiens, Enrichr library BioPlex 2017

Set type: proteins that physically interact with the named protein or belong to its complex
Resource: http://bioplex.hms.harvard.edu/

Genes (48):
- PDE3B (phosphodiesterase 3B)
- POLR3GL (RNA polymerase III subunit GL)
- TMEM268 (transmembrane protein 268)
- PBXIP1 (PBX homeobox interacting protein 1)
- TMEM120B (transmembrane protein 120B)
- BTN2A2 (butyrophilin subfamily 2 member A2)
- SLC30A5 (solute carrier family 30 member 5)
- ZDHHC9 (zDHHC palmitoyltransferase 9)
- YKT6 (YKT6 vesicular SNARE protein)
- SLC30A6 (solute carrier family 30 member 6)
- KIF5A (kinesin family member 5A)
- LNPK (lunapark, ER junction formation factor)
- ZNF785 (zinc finger protein 785)
- PPP1R15B (protein phosphatase 1 regulatory subunit 15B)
- LEMD2 (LEM domain nuclear envelope protein 2)
- PCDHGC3 (protocadherin gamma subfamily C, 3)
- GHDC (GH3 domain containing)
- TMUB1 (transmembrane and ubiquitin like domain containing 1)
- MAP7 (microtubule associated protein 7)
- ANKRD10 (ankyrin repeat domain 10)
- SPECC1L (sperm antigen with calponin homology and coiled-coil domains 1 like)
- DDRGK1 (DDRGK domain containing 1)
- HS6ST1 (heparan sulfate 6-O-sulfotransferase 1)
- KLC4 (kinesin light chain 4)
- KLC2 (kinesin light chain 2)
- NUS1 (NUS1 dehydrodolichyl diphosphate synthase subunit)
- CHEK1 (checkpoint kinase 1)
- CISD2 (CDGSH iron sulfur domain 2)
- METTL9 (methyltransferase 9, His-X-His N1(pi)-histidine)
- GOLM1 (golgi membrane protein 1)
- LOC100510688
- ST7 (suppression of tumorigenicity 7)
- TIMM29 (translocase of inner mitochondrial membrane 29)
- DHRS7 (dehydrogenase/reductase 7)
- POM121 (POM121 transmembrane nucleoporin)
- TMEM39B (transmembrane protein 39B)
- LTAP1 (lipid transport auxiliary protein 1)
- CKAP4 (cytoskeleton associated protein 4)
- CCPG1 (cell cycle progression 1)
- GRAMD1A (GRAM domain containing 1A)
- SLC30A1 (solute carrier family 30 member 1)
- SLC30A7 (solute carrier family 30 member 7)
- EIF2AK3 (eukaryotic translation initiation factor 2 alpha kinase 3)
- DROSHA (drosha ribonuclease III)
- DNAJC18 (DnaJ heat shock protein family (Hsp40) member C18)
- DNAJC30 (DnaJ heat shock protein family (Hsp40) member C30)
- TMEM39A (transmembrane protein 39A)
- SNX14 (sorting nexin 14)
